Gene set: amoxicillin CTD 00005390
Species: Homo sapiens
Database: Enrichr library DSigDB
Set type: genes related to a drug: targets, kinase assay hits, perturbation signatures and literature links
Resource: http://tanlab.ucdenver.edu/DSigDB/DSigDBv1.0/

Genes (11):
CXCL8, CYP11B2, CYP19A1, CYP1A2, CYP2C19, CYP2C9, CYP2D6, CYP3A4, POLH, POLK, PSIP1
